# MI-63

Organism: Homo sapiens
Source: DSigDB
Evidence: text mining of abstracts

Genes named with it (1):
- TP53 (tumor protein p53): PMID 24554192, 24554192, 20423286, 21844567, 22933706, 21725357
